Organism: Drosophila melanogaster
Source: FlyEnrichr library GO Biological Process GeneRIF
Set type: genes linked to the term through PubMed papers that mention both

Genes (9):
bsk, Crz, CrzR, hop, MCU, RyR, Sesn, Stat92E, TrpA1

Set: cellular response to oxidative stress (GO:0034599)
